microRNA set: FOS
Species: Homo sapiens
Database: miEAA, miRTarBase mature

microRNAs (57):
hsa-miR-221-3p hsa-miR-4640-5p hsa-miR-770-5p hsa-miR-490-5p hsa-miR-4726-5p hsa-miR-493-5p hsa-miR-1292-3p hsa-miR-19a-5p hsa-miR-215-5p hsa-miR-4733-3p hsa-miR-6077 hsa-miR-6885-3p hsa-miR-6504-3p hsa-miR-34a-5p hsa-miR-192-5p hsa-miR-146a-5p hsa-miR-101-5p hsa-miR-5581-3p hsa-miR-29a-3p hsa-miR-222-3p hsa-miR-449a hsa-miR-181a-5p hsa-miR-543 hsa-miR-6872-3p hsa-miR-19b-2-5p
hsa-miR-3065-3p hsa-miR-139-5p hsa-miR-29c-3p hsa-miR-548v hsa-miR-6508-3p hsa-miR-8081 hsa-miR-5586-5p hsa-miR-181b-5p hsa-miR-19b-1-5p hsa-miR-1234-3p hsa-miR-7107-5p hsa-miR-338-3p hsa-miR-335-5p hsa-miR-155-5p hsa-miR-6854-3p hsa-miR-323b-3p hsa-miR-7-5p hsa-miR-187-5p hsa-miR-4530 hsa-miR-6816-3p hsa-miR-5089-3p hsa-miR-627-5p hsa-miR-937-5p hsa-miR-8083 hsa-miR-8080
hsa-miR-29b-3p hsa-miR-101-3p hsa-miR-619-5p hsa-miR-4438 hsa-miR-7151-3p hsa-miR-196b-5p hsa-miR-3622b-5p
